Organism: Homo sapiens
Source: MSigDB 2026.2.Hs, GO biological process

Members (13):
- BBC3 (BCL2 binding component 3)
- IDO1 (indoleamine 2,3-dioxygenase 1)
- TP53 (tumor protein p53)
- LGALS16 (galectin 16)
- PRELID1 (PRELI domain containing 1)
- FNIP1 (folliculin interacting protein 1)
- CCL5 (C-C motif chemokine ligand 5)
- ADAM8 (ADAM metallopeptidase domain 8)
- IL10 (interleukin 10)
- ZC3H8 (zinc finger CCCH-type containing 8)
- LGALS9 (galectin 9)
- PERP (p53 apoptosis effector related to PMP22)
- CD274 (CD274 molecule)

Set: GOBP_POSITIVE_REGULATION_OF_LYMPHOCYTE_APOPTOTIC_PROCESS
positive regulation of lymphocyte apoptotic process
Exact source: GO:0070230
